Organism: Homo sapiens
Source: Enrichr library Tabula Sapiens
Set type: marker genes of a cell type
Resource: https://tabula-sapiens-portal.ds.czbiohub.org/

Genes (100):
RPL34, SYNPO2, RPS3, RPS18, RPL19, RPL6, HSPB1, RPL41, MT-ND4, PALLD, RPS24, RPL28, RPL9, RPL37, ZFP36, RPS14, RPL29, ACTA2, MT-ND2, FOS, RPS23, RPL8, RPS8, RPL12, RPS9,
RPS19, RPL30, CALM1, RPL5, EEF1A1, RPL7A, RPL32, RPS27, RPL11, MT-CO3, RPS6, RPS15, RPS15A, RPL15, TPM2, CALD1, FTH1, FTL, CNN1, MYH11, SYNM, MT-ND3, BTG2, JUN, TPT1,
RPLP1, CSRP1, RPL21, DSTN, RPL35A, SMTN, B2M, RPL14, FLNA, RPS4X, RPL10A, TAGLN, MT-CYB, RPL23A, SPARCL1, RPL3, ACTC1, MT-ATP6, RPS3A, PCP4, TPM1, MT-CO1, RPS13, MYL9, RPL37A,
FAU, MYL6, RPS16, LGALS1, PTMA, RPS7, RPS27A, RPS11, MT-CO2, RPS2, MT-ND5, RPS20, RPL18, IGFBP7, MT-ND1, ACTG2, RPL18A, LPP, DES, RPLP2, RPL27A, S100A6, RPL13A, MYLK, GADD45B

Set: Bladder-smooth Muscle Cell
